Organism: Sus scrofa
Source: Gene Ontology annotations
Aspect: biological process
Evidence codes: IEA electronic annotation

Genes annotated directly (1):
- SYT1 (synaptotagmin 1): involved in, IEA

GO term: fast, calcium ion-dependent exocytosis of neurotransmitter
The fast, initial phase of calcium ion-induced neurotransmitter release, via exocytosis, into the synaptic cleft. This depends on low affinity calcium sensors and typically begins a fraction of a millisecond after Ca2+ influx, and decays rapidly (1-10ms) with a decay constant of around 5-10ms. The underlying molecular mechanisms of this process are distinct from those of the later, slow phase of release.
Identifier: GO:0098746
Synonyms: synchronous, calcium ion-dependent exocytosis of neurotransmitter
Parent terms: is a calcium ion-regulated exocytosis of neurotransmitter
